Cell type: Glands, Esophagus
Species: Homo sapiens
Database: singleCellBase
Papers: scRNA-seq assessment of the Human lung, spleen, and esophagus tissue stability after cold preservation
Tissue: Esophagus

Markers, PMID 31892341 (2):
- TFF3 (trefoil factor 3)
- MUC5B (mucin 5B, oligomeric mucus/gel-forming)
